Organism: Mus musculus
Source: Rat Genome Database disease ontology annotations
Further genes annotated only to more specific terms: 1052
Evidence codes: IMP mutant phenotype

Genes annotated directly (1):
- Klrk1 (killer cell lectin-like receptor subfamily K, member 1): IMP PMID:18094157

Disease: Coronaviridae Infections
Virus diseases caused by CORONAVIRIDAE.
Identifier: DOID:9001645
Synonyms: Coronaviridae Infection; Coronaviridae infectious disease; CORONAVIRUS 229E SUSCEPTIBILITY; CVS; HCVS; HUMAN CORONAVIRUS SENSITIVITY
Parent terms: is a Nidovirales Infections
Child terms with annotated genes: Coronavirus infectious disease (1052)
